Organism: Mus musculus
Source: miEAA, miRPathDB GO Biological process mature

microRNAs (9):
- mmu-miR-206-3p
- mmu-miR-378b
- mmu-miR-1a-3p
- mmu-miR-466b-5p
- mmu-miR-151-3p
- mmu-miR-466c-5p
- mmu-miR-3073a-3p
- mmu-miR-463-3p
- mmu-miR-466o-5p

microRNA set: cellular homeostasis
